Organism: Homo sapiens
Source: ChEA3 tissue library, ovary
Content: genes co-expressed with the factor in samples of this tissue

Co-expressed genes (300):
ZNF606 ZNF880 ZNF701 ZNF610 ZNF808 ZNF729 CTD-2245F17.3 ZNF137P ZNF37A THUMPD1 ZNF85 RESF1 ZNF615 ZNF354C ZNF543 BAZ2B ZNF836 CPLANE1 ZNF160 ZNF730 ZIK1 ZNF649 CTD-2666L21.1 ZNF542P ZNF268
ZNF529 ZFP30 ZNF682 MGA ZNF44 ZNF525 ZBTB37 RO60 ZNF507 ZNF879 MYO9A ICE2 ZNF468 ZNF98 ZNF614 ZNF616 FZD4 ZNF841 ZNF283 ZNF849P HAPSTR1 RP11-474L11.5 ZNF772 RP11-359H18.2 ZNF432
RP3-405J10.5 SCAI IKZF3 SETP5 ZNF816 RP11-531F16.3 ZNF678 SLX4IP PIAS2 ZNF204P ZNF429 ZNF613 RP11-1217F2.22 ZNF33A ZNF765 ZNF470 ZNF254 VN1R85P ZNF285 BCORP1 CTD-3018O17.5 RPL21P32 POLR3C ERBB2 RP11-365D23.4
ZNF626 E2F6P4 ZNF846 SMAD2 ZNF493 CCDC30 ZNF28 ZNF229 PHIP ZFX AGGF1P3 RP11-22B10.3 PBX1 CTD-3018O17.6 RNF144A CHD9 PARP15 ZNF582 RP11-481A20.10 PCYOX1 N4BP2 AC009963.6 SETP21 ETF1P1 ZNF680P1
ZNF140 TRAPPC3L TBC1D19 CCDC14 MTND2P40 RP11-317B7.2 HERC5 AC079248.1 AC092106.1 UBE2V1P2 ZNF181 OR52Q1P KIAA1143 MTND4P13 NPHP3 DCAF13P3 RPS3AP46 ZNF208 ZNF813 AC139103.1 RP11-107K17.2 RP11-484D2.3 ETV3L KRABD2 BTBD10P2
MTND1P34 RP11-729L2.2 TAOK1 CTC-352P4.1 ZNF93 HNRNPA1P73 ARHGEF12 ZNF451 AC023128.2 SAMD9 OR4A14P RP3-415N12.1 REV3L MTCO3P17 ZNF506 RP11-332O19.2 RP11-382H24.2 HIGD1C FAM133CP RP11-310H4.6 BNIP3P29 RP11-2G17.1 ZNF84 ZNF569 APPL1
FARSBP1 RP11-235D19.4 RP11-18B3.3 AL121657.4 RP11-815J4.6 RPL5P18 RP11-1217F2.9 ZNF736P8Y THAP12P2 COX6CP8 KDM6A RP11-204E4.4 RP11-1074O12.1 RP13-93L13.1 AC004019.10 AGO3 BNIP3P26 AC138517.6 OR13Z3P TERF1P1 NPM1P28 PNMA5 CTA-415G2.2 RP11-5A11.2 AC006328.1
AC012005.2 MPHOSPH8 SETP11 RP11-488L18.4 OR7E117P RP11-42O15.2 AC005776.1 CARF CTD-2542C24.14 RP11-365O16.5 BNIP3P39 BNIP3P24 USP34 RICTOR FGD4 RPL31P58 RAB41 RP11-257I8.1 RP11-673D15.8 HERC6 SETP22 IL6STP1 ZNF426 KIF5B GALNT1
HNRNPA1P37 PPATP1 CTAGE11P GMEB1 SRD5A1 SNX6P1 FNIP1 ZNF391 ELK4 ZNF548 AC126544.4 ZNF559 FBXL2 ZNF699 MAP3K2 PAXBP1 ZNF43 CTD-2083E4.5 MTA3 MTRF1LP2 AC124914.3 PPP1R9A ZFP14 RP11-252O18.3 IMMP1LP1
ZMYM6 RC3H1 HNRNPA1P11 RP11-102M11.1 ZNF100 POU5F2 FEM1B ZFYVE16 DUTP2 RP6-24A23.6 ZYG11B TTBK2 ZNF681 ZNF253 ZNF776 IKZF2 SYT16 RP11-927P21.5 TAS2R19 NOTCH2NLA PFN1P2 ZNF611 ZNF737 SEPTIN14P12 ABCA11P
CBX3P5 RP11-193I22.2 SOCS6 RP11-515C16.1 OR13Z2P CDK20 B3GAT2 ZNF136 MSR1 ZNF227 ZNF518A LSMEM1 BIRC6 AP000866.1 SLC25A27 RPL12P14 RP11-255H23.5 PARD3 ZNF667 RP11-478B9.3 MORC3 ZNF260 CASP8AP2 HORMAD1 DNM1L
CDCA3 DHRS2 RP11-744D14.1 NF1P12 HNRNPKP3 SLC9A7 ZNF845 ZNF551 VN1R84P STMN1P1 SPIN1 ZNF322 SCG3 TRIM69 RPL31P7 GPX1P2 PHF3 IL33R RP1-190J20.2 SNTB2 MARCHF1 ZNF66 CEP44 GSX2 UBTFL9

Transcription factor: ZNF528 (zinc finger protein 528)
